# nuclear-transcribed mRNA catabolic process, deadenylation-dependent decay

Organism: Canis lupus familiaris
Source: Gene Ontology annotations
Aspect: biological process
Evidence codes: IBA biological aspect of ancestor; IEA electronic annotation

A major pathway of degradation of nuclear-transcribed mRNAs that proceeds through a series of ordered steps that includes poly(A) tail shortening and that can regulate mRNA stability.

Genes annotated directly (4):
- CNOT1 (CCR4-NOT transcription complex subunit 1): involved in, IBA; IEA
- CNOT7 (CCR4-NOT transcription complex subunit 7): involved in, IBA
- RC3H1 (ring finger and CCCH-type domains 1): involved in, IBA; IEA
- RC3H2 (ring finger and CCCH-type domains 2): involved in, IBA; IEA

Genes annotated directly: involved in, IEA (4):
- PAN2 (poly(A) specific ribonuclease subunit PAN2)
- PAN3 (poly(A) specific ribonuclease subunit PAN3)
- PDE12 (phosphodiesterase 12)
- ZFP36 (ZFP36 ring finger protein)

Further genes annotated to more specific terms (18):
- CNOT3 (CCR4-NOT transcription complex subunit 3)
- CNOT4 (CCR4-NOT transcription complex subunit 4)
- CNOT6 (CCR4-NOT transcription complex subunit 6)
- CNOT9 (CCR4-NOT transcription complex subunit 9)
- DCP1A (decapping mRNA 1A)
- DCP1B (decapping mRNA 1B)
- DCP2 (decapping mRNA 2)
- DCPS (decapping enzyme, scavenger)
- LSM1 (LSM1 homolog, mRNA degradation associated)
- NOCT (nocturnin)
- PARN (poly(A)-specific ribonuclease)
- PATL1 (PAT1 homolog 1, processing body mRNA decay factor)
- PATL2 (PAT1 homolog 2)
- PNLDC1 (PARN like ribonuclease domain containing exonuclease 1)
- SAMD4A (sterile alpha motif domain containing 4A)
- SAMD4B (sterile alpha motif domain containing 4B)
- ZFP36L1 (ZFP36 ring finger protein like 1)
- ZFP36L2 (ZFP36 ring finger protein like 2)

Identifier: GO:0000288
Synonyms: deadenylation-dependent mRNA decay; mRNA breakdown, deadenylation-dependent decay; mRNA catabolic process, deadenylation-dependent; mRNA catabolic process, deadenylylation-dependent; mRNA catabolism, deadenylation-dependent; mRNA catabolism, deadenylylation-dependent
Parent terms: is a nuclear-transcribed mRNA catabolic process; is a mRNA destabilization
Child terms with annotated genes: nuclear-transcribed mRNA poly(A) tail shortening (16); deadenylation-dependent decapping of nuclear-transcribed mRNA (8)
